GO term: poly(U)-specific exoribonuclease activity, producing 3' uridine cyclic phosphate ends
Species: Macaca mulatta
Database: Gene Ontology annotations
Description: Catalysis of the reaction: a 3'-end uridylyl-uridine-RNA = a 3'-end 2',3'-cyclophospho-uridine-RNA + uridine.
Identifier: GO:1990838
Parent terms: is a 3'-5'-RNA exonuclease activity
Aspect: molecular function
Evidence codes: IBA biological aspect of ancestor; IEA electronic annotation

Genes annotated directly (1):
- USB1 (U6 snRNA biogenesis phosphodiesterase 1): enables, IBA; IEA
